GO0000710 meiotic mismatch repair
Homo sapiens, miEAA, miRWalk GO mature

microRNAs (22):
hsa-miR-1-3p, hsa-miR-101-3p, hsa-miR-106b-5p, hsa-miR-155-5p, hsa-miR-15a-5p, hsa-miR-16-5p, hsa-miR-183-5p, hsa-miR-192-5p, hsa-miR-193b-3p, hsa-miR-196b-5p, hsa-miR-21-5p, hsa-miR-215-5p, hsa-miR-23b-3p, hsa-miR-26a-5p, hsa-miR-324-3p, hsa-miR-324-5p, hsa-miR-326, hsa-miR-345-5p, hsa-miR-484, hsa-miR-615-3p, hsa-miR-877-3p, hsa-miR-92b-3p
